PMC10134362-CAM4-12-8452-s004.xlsx-Venny-896 In Cis WT Up
Homo sapiens, Enrichr library Rummagene signatures

Study: PMC10134362
Set type: gene sets mined from supplementary tables of open-access papers
Resource: https://rummagene.com/

Labelled up (858):
A2M, ABHD11, ABI3, ABTB1, ABTB3, ACAA2, ACADS, ACBD4, ACOX2, ACSS2, ACTB, ACTC1, ACTR1A, ADA, ADAM19, ADAM33, ADAMTS14, ADAMTS15, ADAMTS7, ADGRG1, ADORA1, AEBP1, AHCY, AKAP12, ALAS1,
ALDOA, ALKBH7, AMPD2, ANAPC4, ANGPTL2, ANGPTL4, ANKRD13D, ANKZF1, ANO1, ANO10, ANPEP, ANTXR2, APEH, APLP2, APOBEC3B, APOBEC3D, APOBEC3F, APOBEC3G, APOBEC3H, ARF5, ARFRP1, ARHGEF1, ARHGEF25, ARHGEF3, ARHGEF39,
ARHGEF40, ARL4C, ARMC9, ARPC1B, ART3, ARVCF, ASAP3, ASB9, ASGR1, ASIC1, ATG16L2, ATP13A2, ATP5F1A, ATP8B3, AURKAIP1, B3GNT7, B4GALNT4, BAALC, BAD, BCKDK, BCL10, BCL2L12, BCL7C, BEND5, BEX3,
BGN, BIN1, BNIP3, BTBD19, BTF3, BTN2A1, BTN2A2, BTN2A3P, BZW2, C1QTNF6, C2CD4C, CA12, CACNB3, CACNG6, CACNG7, CACYBP, CAMK2B, CAPN1, CAPN12, CAPN5, CAPNS1, CASP6, CAVIN3, CCDC102A, CCDC167,
CCDC184, CCDC191, CCDC24, CCDC34, CCDC40, CCDC61, CCDC74A, CCDC74B, CCDC87, CCL2, CCNF, CD82, CD93, CD99L2, CDC20, CDC25C, CDC42EP2, CDH15, CDK10, CDK18, CDK5R2, CDKN3, CENPA, CETN2, CFAP20DC,
CFAP36, CFAP45, CFAP54, CHMP2A, CHRD, CIB1, CITED4, CLIP2, CLSTN3, CLU, CMTM7, CNGA1, CNIH2, CNTROB, COL13A1, COL4A1, COL4A2, COL6A1, COL6A2, COL9A2, COL9A3, COLEC12, COQ2, COQ8B, CORO1B,
CORO2A, CPA4, CPNE1, CPNE5, CPQ, CREG2, CRIP2, CRLF1, CRYZ, CSF3, CSGALNACT1, CTHRC1, CTNNBIP1, CUL4B, CXCL11, CXCL14, CYP11A1, CYTH2, CYTH4, D2HGDH, DACT1, DALRD3, DAPK2, DBI, DBN1,
DBNDD1, DCPS, DDX41, DDX54, DDX60, DEF6, DENND2A, DEPDC1B, DEPP1, DEPTOR, DGKG, DHX32, DIPK1B, DLG3, DLG4, DNAAF11, DNAAF5, DNASE1L1, DNMT3B, DNTTIP1, DOK1, DPCD, DRC10, DRC4, DSCC1,
DUSP15, DUSP5, DUSP6, DYNC2LI1, EBP, ECI2, ECM1, EEF1A2, EFEMP1, EFEMP2, EFHD2, EFR3B, EGFL7, EGR1, EGR3, EHBP1L1, EHD2, EMILIN1, EMILIN3, EML2, EML3, ENG, ENKD1, ENO2, ENTPD8,
EPB41L1, EPHB6, EPS8L2, ERF, ERG, EXOC3, F11R, F2RL2, FAAP100, FAM20C, FAM43A, FAM50B, FANK1, FBLIM1, FBXL19, FBXL2, FBXL8, FBXO2, FBXO24, FBXO32, FBXO36, FBXO44, FCSK, FERMT1, FES,
FGFR4, FHOD1, FHOD3, FKBP10, FN1, FOS, FSCN1, FUT8, FUZ, FXYD6, FXYD6P3, FZD1, GAA, GALK1, GALNT10, GALNT12, GAMT, GBE1, GBGT1, GDPD5, GFOD2, GHDC, GIPC3, GJA1, GLB1L,
GLMP, GLT8D1, GLYCTK, GMIP, GNAI2, GNG2, GOLGA7B, GPER1, GPI, GPR132, GPR160, GPS1, GPX7, GRAMD1A, GRB14, GRHPR, GSAP, GSTM1, GSTM5, GTF2E2, GYS1, HAPLN3, HAS3, HAUS4, HDAC11,
HDAC5, HDAC7, HDGF, HEATR3, HEYL, HHEX, HIC1, HIVEP3, HK1, HLA-DRB1, HLA-DRB3, HLA-DRB4, HLA-DRB5, HMG20B, HMGN1, HNRNPA2B1, HNRNPDL, HOXB8, HR, HSPA2, HSPB1, HYAL2, IDH2, IDH3G, IER2,
IFI44, IFIT1, IFIT1B, IFIT2, IFITM2, IFITM3, IFT81, IFT88, IGFBP3, IGFBP5, IKBKE, IL10RA, IL1B, IL7R, IMP3, ING2, INHBA, INO80C, INTS1, IQCE, ISG20, ISYNA1, ITGA11, ITGA3, ITGA5,
ITGB3, ITGB4, ITGB5, ITGB8, ITM2C, ITPKB, JUP, KANK3, KATNB1, KCNAB3, KCNH3, KCNJ4, KCNN4, KCTD17, KIF3C, KIRREL2, KLF14, KLHDC9, KRT15, KRT19, KRT6A, KRT6B, KRT6C, KRT75, KRT8,
LAPTM5, LARGE2, LAYN, LCP1, LDHA, LDOC1, LFNG, LGALS3BP, LIPA, LIPG, LMTK3, LOXL2, LOXL3, LRFN5, LRP10, LRRC27, LRRC4B, LRRC8A, LZTS2, MANSC1, MAOB, MAP1S, MAP2K2, MAP3K6, MAP4K2,
MAPK3, MAPKAP1, MAPKAPK3, MARCHF2, MARCHF4, MATCAP1, MATK, MCF2L, MCRS1, MDH1B, MEAK7, MED22, MED25, MFAP2, MICAL1, MICAL2, MILR1, MLF1, MLF2, MLLT11, MMAB, MMP1, MMP10, MMP14, MMP2,
MMP9, MOB3A, MOSPD3, MPP4, MPST, MRC2, MRPL14, MRPS27, MRPS28, MSX1, MT-ATP6, MT-CO2, MT-ND2, MTG1, MVP, MXD4, MYADM, MYL6B, MYL9, MYO18A, MZT2A, MZT2B, NACAD, NAP1L1, NARF,
NDRG1, NDRG2, NDRG4, NDUFB7, NDUFV1, NECTIN2, NELFB, NES, NET1, NETO2, NFATC4, NFS1, NGEF, NIBAN2, NIT1, NKAP, NKD2, NLGN2, NMB, NME4, NOL3, NOP53, NOTCH3, NOVA2, NPC2,
NPHP4, NPR2, NPTX1, NQO1, NRGN, NRN1, NRP2, NSMCE1, NTHL1, NTRK1, NTSR1, NUBPL, NUDT18, NUDT22, NUDT8, OASL, OBSL1, OLFML2B, OSCP1, OXA1L, OXTR, P2RX6, P4HA2, PAFAH1B3, PAMR1,
PAOX, PAPLN, PBXIP1, PCCB, PCDHGA12, PCSK4, PDE4B, PDGFB, PDHB, PDLIM2, PDLIM4, PDZD7, PECAM1, PEX11B, PEX7, PFKFB4, PFKL, PFN1, PGAM1, PGAM4, PGF, PGGHG, PGK1, PHB2, PHETA1,
PHKB, PHYHIP, PIANP, PIDD1, PIERCE1, PIK3R6, PIMREG, PIP4P2, PKIG, PKP3, PLA2R1, PLAC8, PLAT, PLAU, PLAUR, PLBD1, PLCB3, PLCD1, PLD1, PLD2, PLEK2, PLEKHA4, PLEKHD1, PLEKHG5, PLIN3,
PLK1, PLLP, PLOD1, PLTP, PLXNB3, PMEPA1, PNKP, PODN, PODXL2, POLG, POLL, POMGNT1, PORCN, POU2F2, PPARG, PPFIA4, PPM1J, PPP1R16A, PRAG1, PREX1, PRICKLE2, PRKCG, PRKD2, PROCR, PRR7,
PRSS1, PRSS2, PRSS23, PRSS3, PRSS3P2, PRX, PSKH1, PSME3IP1, PSRC1, PTH1R, PTRHD1, PWWP3A, PYCARD, PYCR3, QTRT1, RAB38, RABEP2, RABGGTA, RAC2, RAP1GAP, RAP2B, RARG, RASSF2, RCAN3, REXO5,
RGS10, RGS14, RGS4, RGS9, RHBDF2, RHNO1, RHOF, RHPN1, RIN1, RNASET2, RNF207, RNF208, ROGDI, RPL14, RPL15, RPL17, RPL18, RPL19, RPL23A, RPL27A, RPL3, RPL6, RPL7, RPL7A, RPS14,
RPS28, RPS6, RPS9, RTEL1, RTKN, RTL8A, RTL8B, RTL8C, RTN2, RTN4IP1, RUFY4, SAMM50, SARS2, SCARA3, SCG2, SCP2, SCRN2, SCUBE1, SDC1, SDCCAG8, SDHB, SEMA3A, SEMA3F, SEMA4B, SEMA4F,
SEMA7A, SEPTIN5, SERGEF, SERINC2, SERPIND1, SERPINE1, SERTAD1, SFN, SFRP1, SFXN3, SGSM2, SH2B3, SH2D2A, SH3BP1, SH3GLB2, SH3KBP1, SH3TC1, SHANK1, SHF, SHKBP1, SHPK, SIGIRR, SIGLEC15, SIPA1, SKAP1,
SKIC8, SLC12A7, SLC12A8, SLC14A1, SLC16A13, SLC16A3, SLC16A5, SLC18B1, SLC1A7, SLC20A1, SLC25A1, SLC25A10, SLC26A6, SLC27A1, SLC29A2, SLC29A4, SLC2A6, SLC33A2, SLC44A2, SLC45A3, SLC4A3, SLC66A3, SLC67A1, SLC75A1, SLC8B1,
SLCO2A1, SLIRP, SMARCAL1, SMPD2, SMTN, SNCA, SNCB, SNRK, SNX14, SNX17, SNX21, SORBS2, SOX4, SPACA6, SPACDR, SPAG4, SPATA20, SPATA2L, SPATC1L, SPG21, SPOCD1, SQLE, SRD5A3, SRGN, SRI,
SRSF7, SSBP3, SSH3, STEAP3, STING1, STK11IP, STK16, STK25, STMN3, STRA6, SUCLG2, SUFU, SULF2, SUSD4, SYT17, SYTL2, TAGLN3, TAL1, TBC1D17, TBC1D8, TBX6, TBXA2R, TBXAS1, TCF25, TCIRG1,
TCTN1, TEAD2, TEDC1, TFB1M, TGFB1, TGFB1I1, TGFBI, TGM2, THAP4, THBS1, THBS4, TIE1, TIMP3, TINAGL1, TKFC, TLE6, TMC1, TMC6, TMEM101, TMEM107, TMEM120A, TMEM121, TMEM129, TMEM141, TMEM145,
TMEM150C, TMEM158, TMEM161A, TMEM163, TMEM223, TMEM255A, TMEM256, TMEM45A, TMEM53, TMEM74B, TMEM8B, TMEM98, TMSB4X, TNFRSF1A, TNFRSF21, TNFRSF25, TNNT1, TNS1, TNS2, TNS3, TOP1MT, TOR4A, TP53, TP53I11, TPST1,
TRADD, TRAF3IP2, TRAM1L1, TRIB2, TRIM6, TRMT2A, TROAP, TRPA1, TRPM4, TRPT1, TSKU, TSPAN15, TUBA1A, TUBB2B, TUBB4B, TXN2, TYMP, UBASH3B, UBXN11, UCP2, UGT3A1, UGT3A2, ULK4, UNC119, UNC45A,
UNC93B1, USB1, USF2, USP5, VARS1, VASP, VAT1L, VIPR1, VMP1, VOPP1, VPS51, VWA1, WDR13, WDR54, WFDC10A, WFDC10B, WFDC3, WIPI2, WNT5B, WNT7A, XPNPEP1, XRCC1, ZBBX, ZC3H12A, ZDHHC1,
ZDHHC12, ZFP36L1, ZFYVE21, ZMYM3, ZNF32, ZNF467, ZNF692, ZP1
